Gene set: TG(14:0/20:2n6/18:1(11Z))
Species: Homo sapiens
Database: Harmonizome dataset HMDB Metabolites of Enzymes
Link: http://www.hmdb.ca/metabolites/HMDB42580
Set type: metabolite
Association: protein-metabolite associations by manual literature curation
Measurement: association by literature curation

Genes (34):
- APOA1 (apolipoprotein A1)
- APOA4 (apolipoprotein A4)
- APOA5 (apolipoprotein A5)
- APOB (apolipoprotein B)
- APOC3 (apolipoprotein C3)
- APOE (apolipoprotein E)
- CD36 (CD36 molecule (CD36 blood group))
- CEL (carboxyl ester lipase)
- CES1 (carboxylesterase 1)
- CETP (cholesteryl ester transfer protein)
- CPT1A (carnitine palmitoyltransferase 1A)
- CPT1B (carnitine palmitoyltransferase 1B)
- CPT2 (carnitine palmitoyltransferase 2)
- DGAT1 (diacylglycerol O-acyltransferase 1)
- DGAT2 (diacylglycerol O-acyltransferase 2)
- LIPA (lipase A, lysosomal acid type)
- LIPC (lipase C, hepatic type)
- LIPE (lipase E, hormone sensitive type)
- LIPF (lipase F, gastric type)
- LIPG (lipase G, endothelial type)
- LPL (lipoprotein lipase)
- MGLL (monoglyceride lipase)
- MOGAT1 (monoacylglycerol O-acyltransferase 1)
- MOGAT2 (monoacylglycerol O-acyltransferase 2)
- MOGAT3 (monoacylglycerol O-acyltransferase 3)
- MTTP (microsomal triglyceride transfer protein)
- P4HB (prolyl 4-hydroxylase subunit beta)
- PLB1 (phospholipase B1)
- PNLIP (pancreatic lipase)
- PNLIPRP1 (pancreatic lipase related protein 1)
- PNLIPRP2 (pancreatic lipase related protein 2 (gene/pseudogene))
- PNPLA3 (patatin like domain 3, 1-acylglycerol-3-phosphate O-acyltransferase)
- PNPLA4 (patatin like domain 4, phospholipase and triacylglycerol lipase)
- SLC27A1 (solute carrier family 27 member 1)
